Disease: torsion dystonia 6
Species: Homo sapiens
Database: GenCC gene-disease validity submissions
Identifier: MONDO:0011264

Genes (1):
- THAP1 (THAP domain containing 1): strong (autosomal dominant, Genomics England PanelApp); strong (autosomal dominant, Labcorp Genetics (formerly Invitae)) PMID:19182804 PMID:19345147; strong (autosomal dominant, Laboratory for Molecular Medicine); supportive (autosomal dominant, Orphanet) PMID:20301334; 2 more
